# daf-16 (Forkhead box protein O) (part 5 of 6)

Organism: Caenorhabditis elegans
Source: TF2DNA, genes with a predicted binding site upstream

Predicted targets, continued:
Y43F8B.28, R04A9.1, F11C1.9, T06C12.14, K03B8.4, oac-19, srw-86, K07C11.8, eco-1, srbc-68, nsf-1, deg-3, nssp-41, Y18D10A.21, srw-112, dbd-8, Y71H2B.2, sde-2, R10F2.6, T01D3.3, C55C2.3, xtr-1, C46G7.5, eel-1, C10G8.8,
mpst-3, Y49F6C.6, algn-13, snx-1, Y113G7C.1, C51E3.6, ZC178.2, C49C3.8, R09D1.12, dnj-29, mboa-1, sqv-7, T16G12.4, F45E1.5, vps-54, linc-97, xrn-1, msp-32, F40F11.3, rop-1, K01B6.4, gpa-12, Y106G6E.1, C05B5.17, tag-321,
slc-17.3, rars-2, R09B5.11, C14C10.2, lam-2, T20B6.1, mpk-1, str-236, swsn-6, wshc-4, B0554.7, dsl-2, nhr-269, kin-5, pigu-1, K08C9.5, abhd-12, Y11D7A.3, T10E9.5, srv-7, Y51H7C.8, Y102F5A.1, T24A6.16, gadr-3, T25B9.6,
F54D5.17, skr-21, Y32H12A.7, idhg-1, F26D2.14, F09C8.1, glrx-10, iff-2, glrx-3, Y81G3A.2, pup-3, F47B3.4, srt-55, fbxc-12, rgs-10, mig-15, F14H3.14, srab-7, clec-77, acp-2, srw-40, sec-5, Y45G5AL.1, unc-7, str-131,
tax-4, K11C4.1, R07C3.3, fbxb-24, aco-2, Y48A6C.6, ZK930.5, set-2, K05C4.4, sdc-1, srw-8, sri-28, ZK1225.5, H10D12.2, K10D6.3, thoc-7, D2092.10, tag-51, M03D4.4, str-155, R105.1, tes-1, nhr-223, F35C12.3, cri-2,
C08G5.7, T28A8.3, figl-1, dod-18, srx-111, sds-22, fut-4, B0205.8, ugt-46, hrpr-1, trcs-2, B0336.7, K02D10.1, K02E10.4, gst-44, C32E12.4, ten-1, clec-1, ZK1320.7, nra-4, dhsl-4, srbc-59, abu-14, vps-52, F22E5.12,
mig-23, K05F1.9, fbxb-76, glb-1, H28G03.3, rde-4, srh-28, B0222.11, srw-63, C24H12.1, Y19D10A.8, srsx-1, moa-2, Y6E2A.10, T13F2.2, hsp-4, enu-3.1, B0281.1, ceh-84, C35A5.4, srz-4, igcm-2, F21D5.6, klp-15, bop-1,
irk-2, tfbm-1, cky-1, K07B1.4, F40G9.6, srsx-24, C28C12.12, nlp-7, nca-2, nlp-13, clec-262, C10B5.3, F37C4.4, Y75D11A.3, srbc-5, Y53F4B.16, T04D3.5, klo-1, T19C3.6, clec-139, chup-1, C38C5.1, C34F11.1, mutd-1, F49H12.4,
Y22D7AR.12, cpn-1, Y39A3CL.4, Y38E10A.9, ztf-31, pbs-7, F26G1.1, F54E2.1, mec-5, C48B4.11, srbc-76, W04H10.2, fbxa-40, F58D5.6, cyp-23A1, T10B10.8, srw-90, bath-27, C24H12.10, F48C5.2, str-196, nhr-45, cdh-8, ZK484.3, clc-30,
K01A12.3, M163.1, F57A8.10, casc-3, srh-49, E02H4.4, pugs-8, C48B6.10, abcf-1, egg-5, lin-37, pycr-4, cutl-23, C01C10.2, nfm-1, sra-18, K12D9.1, che-11, polq-1, fbxc-48, C10G8.2, mif-2, copz-1, col-166, nhr-111,
cyp-35B2, nssp-16, Y64G10A.1, unc-17, Y53F4B.1, nssp-46, K07F5.7, F17C11.1, scav-6, ugt-30, R07E5.17, osm-7, dhs-17, ZK1127.4, H17B01.2, F46H5.7, W02B3.4, unc-83, F44A6.4, F31F6.3, clec-231, tsfm-1, C39B10.3, metl-13, fbxc-50,
acr-11, mel-28, viln-1, C05C9.1, klc-1, E01G6.2, W02H3.1, fbxb-55, tpxl-1, acs-19, M01G12.2, F15B9.11, F26F2.8, srd-13, btb-21, srh-154, W03F8.4, tyr-3, R06A10.1, otpl-4, arrd-9, W06D11.1, B0495.5, madf-3, Y71F9B.14,
ZK418.2, grd-11, erd-2.2, F36D4.1, txdc-17, rpia-1, srd-48, C08B6.11, maco-1, F15G9.6, nex-1, dkc-1, M05D6.3, C48B6.4, C18A11.4, srt-65, F58E2.2, str-45, Y92H12BR.3, K04A8.10, egl-13, cir-1, C34F6.5, F56A4.2, dus-2,
Y64H9A.2, coa-4, algn-12, plx-1, ZK1010.10, srt-48, F59A7.2, F48G7.13, fbxb-29, Y6G8.5, hum-5, ssp-16, D1046.4, ssp-36, E01G4.5, exc-5, ceh-6, B0563.7, dot-1.5, endu-1, ani-2, try-7, mec-15, nhr-96, nst-1,
cest-19, obr-4, gtnt-46, fbxb-68, fbxc-11, mppe-1, chs-1, glam-2, F31E9.3, C53D6.11, F22F7.2, fkb-1, bli-5, clec-115, ugt-37, phac-1, dbd-14, srh-20, Y76B12C.9, cyp-35C1, spp-4, F01F1.14, C34E10.9, grwd-1, srz-94,
C03B1.10, dach-1, F43C11.5, srv-16, Y24D9A.6, nhr-49, acs-13, F31E8.5, elof-1, srz-43, F18E9.4, Y67D8B.3, srt-36, C02E7.10, Y70C5B.1, C09G9.3, zer-1, C46C2.2, lron-9, cks-1, ZK512.1, F59A1.16, F22B3.7, 21ur-13277, fncm-1,
EEED8.2, Y41D4B.11, C07D10.5, Y61A9LA.12, C03F11.2, spe-54, T04C12.8, F13B6.3, F23H11.4, Y5H2A.1, F49C5.11, C52A11.3, F48C1.11, T09F5.12, C16D9.8, col-149, sec-3, T01H3.3, msp-59, nath-10, spp-6, snb-6, Y58A7A.2, pro-2, F09E5.11,
npr-38, T10B11.8, ptr-17, cpar-1, lec-7, F55H2.5, arp-1, C33E10.6, semo-1, F55D1.1, Y43D4A.6, ZK177.3, Y17G7B.21, C18D11.6, magu-2, F52E4.5, F59G1.4, farl-11, fbxa-206, thn-6, cdr-3, T26C12.2, C55A6.7, B0205.9, Y44A6D.7,
fipp-1, C25F9.6, fbxa-42, F56C9.10, rbg-1, cutl-18, F18A1.1, sdz-35, C02H6.3, sqt-1, F54C8.7, T08E11.1, che-14, ZK836.3, acaa-2, col-170, F11A5.13, wdfy-3, K03D3.2, rbf-1, gpx-2, C31E10.5, bgnt-1.2, unc-97, pde-12,
dyc-1, F35A5.2, lact-5, C14C10.1, nspa-4, F45E12.5, acl-8, srw-23, B0250.5, ctnb-1, F37B4.14, T24C12.3, 21ur-15319, mtcu-1, srd-61, C52E2.4, D1081.3, Y73E7A.8, poml-2, C47F8.5, cest-2.3, ran-2, C07D8.6, ima-1, scav-4,
F56D3.1, oac-6, arl-1, Y38H6A.1, nhr-257, R06B10.2, sol-2, Y79H2A.3, tmed-3, rpl-23, pde-2, cest-2.2, ubc-7, acox-1.2, K03B4.2, rps-12, inx-16, srh-187, Y71F9AM.8, prkl-1, F22E12.1, lim-8, nhr-129, Y32G9A.10, Y53F4B.43,
sru-37, R04B5.1, ntl-2.1, Y43H11AL.1, fbxc-32, rpl-35, F44E2.7, F13D12.10, C07F11.2, Y23H5B.2, rps-3, ugt-5, E04F6.12, nssp-6, ceh-16, F02E11.4, sek-4, glt-4, ttr-1, prg-2, pfd-4, C56G2.5, nhr-212, nhr-11, F27C1.13,
trpp-10, hinf-1, sun-1, srh-194, srh-72, F42A6.6, Y39E4B.5, T28C6.5, sfxn-1.1, fath-1, apr-1, F01G12.18, mca-1, npl-4.2, magu-3, Y39G8B.1, nhr-37, pho-11, Y66D12A.10, iscu-1, T07F12.4, Y45G12C.16, C08F11.13, C32H11.3, fbxc-39,
srh-89, ZK418.10, gst-23, acly-1, ddx-46, taf-11.2, gldc-1, rpn-3, C24H11.2, srh-291, nhr-18, srh-8, str-30, C46H11.7, rgs-5, pbs-5, col-101, chil-19, rsef-1, W06G6.12, mxl-1, R01B10.3, F55G7.3, cest-9.1, flp-6,
Y43F8B.23, kin-30, smap-1, ZK1248.15, F32A5.8, col-48, clec-256, lis-1, svh-1, nssp-48, str-160, nhr-134, T09D3.8, nspa-5, txt-14, rnp-5, laf-1, mstr-1, snb-2, cec-1, clec-51, F22G12.4, R06C1.4, mec-14, fbxa-135,
ckr-2, ess-2, E02C12.8, F58A6.1, gtnt-56, K08E5.6, ZK829.1, hrpc-1, Y17G7B.23, atp-2, srt-29, F56C9.8, srx-28, K11G9.5, K07C11.7, Y46H3C.6, C27B7.7, vps-45, twk-48, Y39A3A.4, C02H6.1, idpp-9, F27E5.9, W08F4.13, ztf-25,
sys-1, C06C3.10, rpl-15, C34C12.8, clec-12, coq-4, C37A5.5, F45G2.7, Y43F8B.2, smg-7, W03F8.6, T02E9.5, dct-6, ccb-2, srx-43, nsph-2, lido-18, W06B4.2, D2096.6, T04F3.1, clec-122, col-79, git-1, C47D12.5, nhr-253,
srbc-9, ncl-1, rbc-2, ostd-1, taf-3, Y41E3.18, gsp-3, H20E11.1, srt-43, C34F11.5, pst-1, nssp-88, C07A9.5, F53A9.9, clec-54, ptr-1, dpf-2, sem-5, Y17G7B.19, F53F4.7, H04J21.1, gop-2, mes-4, math-45, egli-1,
chil-25, F48A11.2, Y82E9BL.19, M163.11, snrp-27, F54D5.2, dao-3, 21ur-13999, F54B3.1, hex-5, clec-7, Y82E9BR.20, srh-135, clec-233, clp-6, sur-6, F22D6.9, ced-7, prdx-2, W09G12.9, C06H5.8, Y94H6A.10, R09E10.8, ant-1.1, ivph-3,
npp-14, nth-1, H38K22.7, F19B10.3, ttyh-1, pqn-94, F10E9.12, str-119, acs-15, fut-3, F40H3.6, T21C9.13, sec-6, R07E5.5, Y69A2AR.28, F28B1.9, srx-96, R07E4.5, M88.3, C16D9.4, srx-55, cyn-10, Y42H9AR.4, F15D4.6, got-2.1,
lgc-30, ttr-33, F58B4.2, C10C5.3, srbc-30, K05C4.9, srp-7, C48B6.2, oac-8, ZK863.1, irg-7, clec-5, C14C11.2, unc-16, C13A2.11, F21D5.4, Y48C3A.20, M03C11.1, sas-5, srh-180, rde-3, C49A9.6, T26E4.3, scl-27, cwp-5,
del-5, gpa-11, lgc-42, hpa-1, nhr-21, T07F12.2, blos-8, ttll-4, elo-9, srh-214, srab-22, cyn-15, T20D3.11, bbs-9, R04F11.5, ztf-3, Y57G11C.46, T22C8.3, txt-2, ZC416.2, vps-39, C30G12.6, nhr-163, R151.8, col-42,
F08G12.3, Y54E10BR.2, eif-4A3, M195.4, C31H5.1, Y49E10.10, glb-16, htp-1, gtnt-30, R11G1.2, srz-72, F17A9.5, D1054.1, npp-2, gbb-2, H06I04.3, ZK1010.5, efhd-1, F15A4.5, fbxa-31, T07D4.5, tmem-145, F10C1.1, gtnt-17, srsx-29,
fbxa-183, srv-31, nra-1, K06A9.3, math-44, mrpl-40, C16E9.1, M02D8.5, T13C5.9, B0281.5, C34B7.1, ZC373.3, rps-27, hsd-1, aman-1, T04C12.11, hlh-11, D1025.1, dsb-3, F15B9.6, Y47D7A.13, kcc-2, melo-1, F07F6.8, lin-9,
C04C3.4, F26B1.8, C09E7.8, T12C9.7, gly-12, mrpl-12, srz-74, srd-42, F55D12.2, ZK563.7, kin-4, F36D4.5, E02H1.5, osta-1, clec-161, srw-124, dph-2, C50B8.6, ears-2, fdps-1, C04G6.6, C49C3.7, C06B8.3, C01G10.1, F56C9.3,
R08D7.5, gly-3, clc-17, ZK688.11, nhr-270, ZK177.1, C08B6.2, R11.4, F33H2.2, wdr-60, srh-213, C14A11.6, H11E01.3, cest-5.2, cpsf-2, F26E4.7, dap-1, C08F11.2, col-174, daf-1, Y54G2A.10, hum-10, etc-1, spp-10, Y67D8C.4,
tmem-184, T24D5.6, F16G10.6, cpg-8, spat-2, nhr-121, Y106G6D.8, ndrr-2, mars-1, F58G11.4, obr-1, F55B12.10, H12D21.2, pdxk-1, nssp-23, gst-14, C04H4.1, drr-1, gpx-3, tre-3, ZK1225.4, kin-33, sro-1, nhx-6, ceh-82,
F43G9.8, ttr-3, F26G1.3, frpr-2, erfa-3, srh-201, Y46G5A.23, oac-24, C56A3.5, rom-2, T25F10.3, C18H7.14, wdr-46, F59B10.4, T26C12.1, T11F9.21, gst-40, icd-2, ard-1, hpr-17, set-17, nhr-30, F07B7.14, ZK1236.1, F58G1.3,
T03F1.6, Y77E11A.12, tag-229, clx-1, srx-108, nlp-62, Y41D4B.6, C04F12.6, rps-23, ZC412.10, ins-14, Y71H2B.8, D1086.5, F59H6.2, clec-183, aptf-4, C04A11.1, T19C3.4, C54C8.4, T19H12.2, cyp-13B2, sqst-3, lipt-1, irld-62, R07E5.6,
cdc-26, fbxc-58, Y39E4B.13, T06D4.2, hnd-1, K06B4.15, nlp-18, Y32B12C.3, rpoa-2, srh-115, col-62, T24F1.7, Y57E12AL.6, ahsa-1, Y82E9BR.8, ZK1225.2, pgph-1, efhc-1, C16C4.1, pak-1, Y22D7AR.14, F25F8.1, asm-2, C06B3.1, C16C10.1,
cpt-5, pfk-1.1, F22F1.3, K02E11.6, F08D12.3, lmtr-2, Y38F2AR.6, AC8.11, ppk-2, Y69A2AR.1, dld-1, C04A11.2, sma-5, Y54E2A.5, mlt-8, F18A12.7, F19B10.10, cdc-5L, K06H7.7, W05F2.8, C04H5.7, C13A2.3, Y47C4A.1, C03E10.1, F27B3.5,
T08D10.4, srw-55, C34E7.3, ckk-1, igeg-2, ntr-1, nuo-4, C30F12.3, nhr-7, T08G2.2, R02F2.4, F26F4.2, bah-1, hot-9, F17H10.1, ntl-9, osm-8, spe-45, Y39G8B.10, kin-36, F43G6.10, tsp-8, sre-26, cpl-1, F14D7.8,
C06E7.88, F21E9.6, ZK1128.3, str-171, ZC84.1, F56D6.6, cof-2, C26E1.1, cpg-3, ppm-1.G, nhr-69, hgap-2, F46F5.15, Y66D12A.8, cnc-11, F30A10.3, vps-36, idpp-6, stn-2, F33C8.2, F13G3.7, ets-10, F36F2.2, btb-18, str-28,
F25E5.8, C40H1.8, scpl-3, T27C10.8, ceh-79, ccm-2, F53B3.5, Y108F1.1, M01G12.5, ung-1, clc-7, tba-1, mrt-2, Y32B12C.1, F26A1.9, F28C1.3, F59D12.5, sre-35, atg-16.2, F26F2.11, H12I13.5, ubh-4, cln-3.1, ech-1.1, ptrn-1,
fbxa-32, inos-1, pir-2, F13A7.14, cts-1, vab-1, sacy-1, dig-1, twk-11, T08G5.1, T04C12.1, srh-170, F49D11.2, cdf-2, C53A5.13, C54G7.1, jkk-1, mrpl-44, M04D5.3, H43E16.1, aakg-1, srbc-77, sre-42, sco-1, maa-1,
oga-1, aptf-3, ampd-1, K02F3.9, mma-1, Y38C1AB.7, col-38, sas-4, daf-37, math-22, lhpp-1, srx-62, hrg-5, Y82E9BR.2, nhr-243, F52H2.3, C14H10.3, srd-66, sre-49, nlp-71, Y51A2A.16, nhr-40, ZK1010.6, sel-2, mrp-1,
cepr-104.3, T24A6.7, clec-65, zim-3, Y119C1B.11, C47E12.13, F56A8.4, spch-3, dys-1, K07G5.5, gap-1, C02F5.13, odd-1, srv-13, lipl-6, hpo-13, F43C1.5, F54F7.3, tlk-1, mrpl-58, best-16, srw-43, srh-134, mocs-1, clec-133,
str-4, ZC132.9, ptr-15, BE10.5, F35E8.2, pab-2, C35E7.2, gtnt-58, cytb-5.1, sma-4, F31E8.4, plr-1, dpyd-1, rpl-36A, cpz-1, nssp-37, cfz-2, srz-29, C15C8.8, T08D10.3, ZK637.15, F10G8.2, aqp-6, mus-81, sdf-9,
apm-1, trp-1, Y71F9B.1, dnj-18, meg-2, ilkp-1, C06C6.7, srt-7, fbxa-101, T20B5.2, gck-4, scl-21, C42D8.1, T09B9.1, K01D12.7, slc-25A18.2, H35N09.2, rnp-8, T13F3.9, ZK945.6, C38C10.3, Y59E1B.2, fbxa-216, T07F8.4, nlp-63,
nhr-184, F10B5.2, F32D8.12, ril-2, fbxa-83, F54C8.6, idpa-3, gpa-17, pdhk-2, H31B20.2, Y37E3.17, asps-1, swsn-7, str-6, gst-7, F58F9.10, fntb-1, fbxc-20, C38C3.4, rab-19, Y17G9A.3, ztf-18, nsph-4.2, T10B5.8, D1014.2,
pap-1, romo-1, zipt-15, F48F7.6, F59H6.14, F42A9.9, R02F11.10, fbxa-153, R07B7.10, F18E2.15, ttc-39B, sym-1, F16H6.10, F10E9.2, F13A2.5, glr-10, oxa-1, exoc-8, Y82E9BR.7, Y67H2A.2, spt-16, ced-13, hsp-16.11, nssp-86, T21C9.9,
luc-7L3, adh-5, nhr-95, 21ur-12634, M199.2, ttr-48, spp-24, T27F6.8, F14H8.8, aha-1, Y57A10A.13, rbm-39, sec-61.B, C16C8.19, T22E5.7, cdk-14, sft-4, T07F12.1, nlp-90, syx-4, rod-1, pqn-13, nep-14, B0034.5, apc-2,
R05G6.12, nlp-57, T24D1.2, F52D2.7, F45E4.5, sna-1, tbp-1, rev-3, F29B9.7, tftc-3, F18E9.1, dos-1, oac-59, ceh-12, tbc-20, attf-2, pgp-14, F15E6.4, fars-1, mif-1, spt-5, bet-1, his-17, W05F2.4, Y75B8A.10,
T14G11.1, Y60A3A.21, xbx-1, snf-10, vem-1, F26A1.8, his-14, rde-1, cyp-13A12, C02B8.12, cpi-2, npp-16, F53F1.3, dhhc-10, mys-4, F09C6.11, ssp-34, C17E4.1, D1086.1, F26C11.4, sfxn-2, mbk-2, glct-3, glt-3, Y7A5A.8,
jmjd-3.2, Y38E10A.1, Y57G11C.499, F47B8.4, skpo-1, T05G5.4, F41E6.1, sru-27, col-85, R11G11.3, Y54F10BM.12, clec-25, ZC449.1, F40F9.10, C23G10.7, jac-1, Y75B12B.11, laat-1, F02A9.1, F26F12.8, mam-6, F02H6.71, nspe-1, ZC412.9, mrps-12,
Y105C5B.18, idpb-4, C16C4.17, prp-4, del-9, lelo-2, C06E2.1, C55A1.15, Y51A2D.13, Y50D4A.1, eor-1, srh-39, cyp-25A1, nhr-244, sprp-4, srx-26, cyp-33A1, sqrd-1, B0244.7, Y116A8C.37, Y110A2AL.7, npr-16, lev-11, nhr-192, W06A11.1,
clec-132, F46F5.14, F28H7.2, fbxa-37, phy-4, ehs-1, eelo-1, C23H5.15, flp-13, gbf-1, F35H8.12, Y46G5A.39, fdr-1, perm-2, sluh-7, B0564.9, B0513.6, K02F6.5, frpr-16, hcf-1, T28C6.7, F14B6.4, T07G12.2, rhr-2, C14B1.7,
K01A2.4, ceh-40, cutl-27, H08M01.1, Y57G7A.6, taf-2, tag-266, nars-1, F23D12.1, ZC266.1, btb-12, txt-8, knl-3, nhr-10, oac-38, nhr-144, C50B6.7, C01G5.4, C03C10.9, F36F2.8, T04F3.3, F56H1.10, T03F1.12, sra-22, pid-4,
pll-1, prx-1, fbxa-85, W02D7.8, C06H5.12, ced-1, hlh-34, K08H2.4, btb-5, mgl-1, trap-3, C25D7.5, ctsa-1.1, jun-1, cyp-25A2, C23H5.12, F35C5.4, acr-14, Y62H9A.4, Y111B2A.27, F55E10.5, ins-21, nimk-1, gldi-11, K01B6.3,
zfh-2, txdc-15, pbo-4, sftb-1, spe-27, Y56A3A.2, odr-1, H01M10.1, lpin-1, ttr-4, F21H7.12, C27C7.7, C30F12.2, haf-8, C36B7.5, F56A4.10, otpl-5, col-90, spdl-1, fcmt-1, fbxa-141, mdt-27, arp-6, T07C12.10, sna-2,
T24B8.7, fbxa-190, Y20F4.8, set-19, fbxc-21, ceh-21, R07B1.13, klp-16, prcc-1, K10B2.4, Y67H2A.7, srh-77, T02H6.10, gst-5, Y39G8C.2, C55A1.9, T02G6.1, parp-1, inx-10, Y39G10AL.1, cpg-7, Y72A10A.1, oac-17, Y32F6B.1, C17G10.6,
T22F7.1, F11C1.4, srh-169, sre-38, rsd-6, xpo-3, npp-20, C52A10.3, lig-4, F20B6.5, E02A10.5, srx-10, T24C4.2, lgc-40, Y52D5A.2, cfi-1, ZK899.3, ttn-1, clec-261, bgnt-1.4, fip-4, F41G3.21, clec-227, fem-1, col-127,
nspa-6, fbxc-26, Y26G10.1, mes-2, T14B4.9, vps-33.2, sre-11, vit-1, ZC504.1, dct-1, mgl-3, clk-2, pap-2, nlp-52, cyp-35A2, F32D8.14, C07A12.18, mrps-5, str-15, rps-7, T20D4.7, C31B8.9, slfl-4, pqn-22, srt-13,
W03F9.2, F52E1.17, atln-2, srd-55, srh-25, tra-2, kqt-3, Y37H2A.11, rpoa-12, mut-14, abch-1, F42H11.1, T09F5.20, F42A9.7, ZK896.5, hum-8, fbxa-211, acbp-4, D1005.6, csn-3, men-1, C08E3.1, 21ur-11407, H03G16.6, srh-21,
C17C3.3, ZK1320.5, R10E8.3, T08G5.8, srg-36, M162.7, C33D9.13, emc-6, csp-2, wdr-5.2, T19A5.3, rap-2, abu-8, nbs-1, hda-5, ran-3, ppw-2, set-28, F07H5.7, ttr-12, nhr-114, C47E12.11, pmlr-1, K11H12.7, T02D1.8,
fubl-4, C56E6.7, Y116A8C.10, rpn-6.1, K11H3.4, C13G3.1, K08D8.4, gei-17, C27F2.9, ace-3, hsb-1, tank-1, clpr-1, srh-265, T13C2.2, plk-3, best-9, ets-5, ttr-47, W06A7.4, srh-271, nep-2, str-109, kgb-1, Y47H9C.1,
F10A3.16, ndua-5, fbxa-20, sek-3, cdap-2, F42A9.11, R151.1, nspb-3, C50E10.2, C33F10.4, F19B10.5, T19H5.6, F57A10.4, ceeh-1, Y43D4A.3, bcl-11, H27M09.5, ins-3, nhr-85, tbx-39, K11C4.2, cdl-1, rbm-3.2, lurp-2, nos-1,
msp-81, gpb-2, pak-2, C48D5.3, K09E4.4, inx-8, F17E9.15, F48B9.3, mua-6, tdc-1, fbxb-74, ttr-38, paml-1, H12I13.3, F27D4.6, cyp-35A1, cht-6, perm-1, nhr-19, F41D3.8, ZK856.18, nlp-56, rips-1, F54E7.6, rpap-2,
str-214, fbxc-55, F01D5.7, ugt-41, metl-18, ephx-1, C36B7.1, Y57G11C.40, W03G11.3, his-26, str-170, lin-44, fzo-1, tbc-3, F57B7.2, scrt-1, ivns-1, pgp-7, apc-1, scav-1, T26C11.2, lbp-8, syp-6, nep-8, gsk-3,
Y71A12B.3, rpc-25, crtc-1, pcaf-1, F09G8.5, clec-68, F44E2.8, W06D11.5, srj-20, gcy-25, clc-1, nhr-230, plk-1, kmo-1, C39B10.4, F22E12.3, rpl-29, msp-142, fbxa-115, W02D9.4, F13H10.1, msp-19, C50B6.3, C49F8.1, dylt-1,
srh-4, fip-7, col-113, str-57, srv-4, T05A7.3, cwn-1, Y57A10C.9, Y10G11A.1, cft-1, K12B6.8, dpf-5, F13G3.10, usip-1, cuti-1, rme-4, M110.3, mrpl-21, piki-1, Y81G3A.4, C35C5.10, ugt-12, cmtr-2, Y97E10AL.1, T21G5.2,
ZK228.3, C54A12.3, Y55D5A.3, Y82E9BL.1, F35E12.6, lips-10, F26E4.3, mop-25.2, oac-50, gogo-1, hst-1, sqv-6, rike-1, Y69H2.15, nlp-6, F32D1.7, C29F9.8, slfl-3, bath-43, arrd-1, swsn-2.2, irld-38, rip-1, C17B7.10, K02E11.10,
zhit-3, his-38, scrm-2, hpo-31, madf-4, Y47D3B.12, Y73C8C.12, K01D12.10, eat-20, cutl-6, dsc-1, mrpl-30, ins-8, kola-2, Y54E10A.10, srw-20, nhr-133, Y73B6A.6, Y53C12A.3, Y38E10A.20, pud-1.1, nhr-35, bath-15, rgr-1, tsr-1,
F21E9.2, ttr-31, mak-1, ZK1290.7, F26F2.3, ctf-4, C06C6.8, tbb-2, srt-33, unc-37, F16B12.5, srx-120, rskn-2, sru-24, Y26D4A.17, cyb-2.2, F47G4.5, F20B10.3, lge-1, rfl-1, C35D10.7, col-45, Y51H4A.5, acox-3, T05H10.1,
nssp-71, srh-63, F59E12.6, C17B7.3, K09H11.6, metr-1, saeg-2, F47B8.2, rps-6, srh-145, rbbp-5, spp-2, drl-1, Y41C4A.9, elc-1, F13E9.9, sulp-1, T22D1.17, Y65B4BL.6, C02B10.6, ife-5, T27D12.6, Y71A12C.2, spig-14, Y71G12B.5,
R02F2.1, F53G12.4, ZK353.4, B0252.3, trim-21, T12B5.14, C12D5.4, srw-109, plx-2, Y55F3BL.4, ZK896.1, clec-251, lag-2, ZK697.8, C01G10.4, str-209, K10C9.1, fbxa-48, F42C5.9, W08D2.11, fbxb-52, C11E4.6, Y62H9A.14, dbd-7, nspa-8,
C34G6.3, B0244.4, Y69E1A.1, elk-2, T03F6.9, T11F9.22, C01B10.7, idpc-1, F44D12.6, che-2, dhhc-3, srx-21, srz-3, mab-31, Y49G5B.1, sdz-4, F47E1.2, C05C9.3, mcm-6, K10D11.7, Y50D4A.5, pgp-6, nasp-2, Y47G6A.9, dph-5,
ugt-4, K10C9.4, F54A3.6, tofu-4, srbc-11, T12D8.9, agr-1, M142.5, san-1, acy-3, F46C5.9, let-721, nab-1, Y105C5A.9, F52A8.3, F16G10.15, fkb-8, irk-3, C55A6.1, C48B4.12, W08E12.7, Y51H4A.25, K08C9.1, F28F8.7, D2063.1,
F46H5.3, F18A12.2, W09D6.5, zipt-1, Y18H1A.2, srh-264, atg-3, ech-4, C01H6.3, stl-1, tag-72, nhr-246, spp-29, F58H1.2, twk-46, C03G6.6, hlh-2, cblc-1, T11B7.1, grl-9, tre-5, nhr-258, samp-1, cyp-43A1, srx-80,
T01D1.4, sars-1, haf-4, K01G5.10, cal-8, msh-4, T26C5.2, mboa-6, klp-6, dbd-20, hpx-2, C47E12.12, R09F10.1, trmt-10C.1, ssp-32, rgs-6, ncs-2, nspd-9, C16C8.12, abu-1, F49D11.7, arrd-11, acdh-3, F42G10.1, K06B4.3,
mon-2, aqp-7, F28B12.1, chil-10, F07F6.1, cox-19, F44A2.7, pals-33, xpc-1, cor-1, T20B3.14, C37E2.2, nduf-6, T21C12.8, cpx-1, T26E4.10, cey-1, pqn-52, M28.9, Y37D8A.4, D1069.3, B0416.11, ccf-1, H12D21.9, F15E6.3,
C18D4.8, srx-104, epic-2, srx-60, chtb-2, Y13C8A.2, egas-3, rps-11, F45D3.3, F58F9.3, ttr-42, rha-2, W10G11.4, F32H2.12, dhc-4, Y43C5B.3, atg-4.1, math-6, R02D5.3, C54D2.6, tag-293, magi-1, C44B12.9, M70.3, C33H5.1,
F08B12.4, T20B3.1, spd-5, Y49F6B.2, W09D6.1, T20D4.15, irld-35, ndub-8, mei-2, T10E9.2, gphr-2, K09G1.1, pqn-11, C25H3.17, phyh-1, F10D11.4, sgcb-1, ZC477.3, K09H9.8, lido-5, ubc-9, snx-17, set-4, med-1, F46B3.7,
egl-3, F40A3.1, K02D10.2, Y57A10C.10, zip-4, nmy-2, viro-2, K10G4.15, htp-2, Y49F6C.7, cst-2, C05G5.7, che-3, F17B5.4, zeel-1, F46F5.5, D1086.7, hog-1, K07C5.2, unc-40, F42H10.3, ash-2, F12F6.2, Y116A8C.23, srab-4,
T23F2.2, F36G9.13, F21D9.3, rfp-1, R01H2.7, Y55B1AL.1, mab-23, F59F5.3, srw-103, ZK632.2, rad-8, C28A5.1, skr-14, nhr-4, T23B5.3, srj-33, F25H2.12, F01G10.10, bris-1, nlp-17, egg-6, C24G6.8, pgp-12, Y54G11A.3, srbc-61,
hrpk-1, era-1, ift-43, klu-2, clc-32, F15H10.9, F19G12.8, Y75B8A.31, T23G11.7, fbxb-77, sri-43, C29F7.3, lgx-1, Y39A1A.2, prp-18, ptr-4, cus-2, fkh-6, set-12, ist-1, Y105C5B.5, fbxa-39, nte-1, bre-4, his-45,
gtl-1, ent-7, spl-3, nova-1, srh-55, F27D9.7, ZK813.3, ZK813.4, clec-114, tag-322, irld-23, gtnt-28, F52E1.14, fbxa-163, his-65, glb-28, arf-6, T24B8.4, Y51H4A.13, K10D11.6, clec-228, aspm-1, valv-1, abu-7, aatf-1,
usp-5, sec-15, F55G11.6, anc-1, C33F10.11, fbxb-84, B0228.1, clec-263, srlf-31, smn-1, R08C7.5, sprr-2, T04A11.5, ctr-9, ipla-5, Y60A3A.23, pptr-2, osr-1, C17D12.5, T22E5.6, scc-1, nhr-285, F45F2.11, gtnt-26, acox-1.5,
nlr-1, ZC317.2, oac-5, srsx-33, vdac-1, C13B4.1, F58F9.8, scl-24, ZC196.1, H20J04.6, ttr-27, C07A9.12, T09F5.2, F52G3.1, Y14H12B.2, gtnt-22, nhr-53, srt-70, F22D6.15, R74.2, fipr-9, str-150, clec-49, T15B7.1, col-47,
B0244.10, ZK742.4, Y6E2A.7, T15D6.8, Y46H3C.4, hsp-16.2, puf-6, nhr-202, math-21, daf-36, dma-1, F56H11.2, prp-17, ZC376.8, ric-7, rps-15A, Y105C5A.1268, F58F9.4, Y51H4A.21, ZC434.10, H18N23.2, R119.3, ssup-72, T22F3.12, famh-161,
paxt-1, R05H10.3, Y7A5A.7, R05F9.9, npp-19, dbd-3, pid-3, M05D6.9, clc-4, Y6D1A.2, D1007.8, B0238.9, C08E8.10, tbx-36, mfsd-10, Y61A9LA.1, zyg-1, cepr-104.2, rom-3, R11D1.1, F43D2.6, alh-8, ins-26, slc-28.1, Y116A8A.7,
ZK105.5, C48B4.7, M04C7.3, T26E3.7, R11A5.6, K11H12.11, cnnm-3, erg-28, mrt-1, rpl-11.2, Y113G7B.11, C29H12.2, srlf-2, F49C12.4, cyp-34A10, T27E9.6, top-3A, mdt-10, vha-17, C29G2.1, tbc-9, nuo-6, C05B5.1, mfsd-12, exoc-7,
F59A6.12, F37A4.5, hmg-6, dyf-6, mrps-10, F46E10.3, rsp-8, C46F4.3, K01A11.3, lgc-28, vha-4, EEED8.3, dlc-2, K03H1.9, R09A8.5, W03D2.9, poml-3, K04D7.6, sre-8, ccm-3, pha-1, ufd-1, Y54G2A.40, npr-36, gcy-15,
T10D4.7, bath-29, R166.3, utp-11, F52H2.5, F21H7.5, F16B12.7, Y45F3A.8, D1005.2, teg-1, F42C5.6, Y54G11A.1, sir-2.1, T02G6.7, T26C11.4, nssp-22, appg-1, Y50D4B.4, F53C3.7, paic-1, rgs-4, C53D6.6, lgc-35, srx-87, Y52D5A.1,
clec-120, T25E12.16, mex-5, W01B11.6, C17H12.6, mcrs-1, abf-5, dsl-5, F41C6.2, sulp-3, T02E1.2, W03F9.9, nhr-118, rnh-1.0, lurp-1, C06G3.4, T04G9.6, sac-2, lelo-1, K01D12.5, Y62H9A.3, F59B10.3, pqn-35, F14H12.7, nmr-1,
C15B12.2, sknr-1, T05B9.2, F46B3.23, F46E10.2, lgc-36, T04H1.5, Y18D10A.2, acr-23, H02F09.2, dod-3, F15B10.3, R09H10.5, nhr-136, ZK829.9, lgc-22, C41D11.10, AH9.4, str-120, egl-26, clec-103, srlf-16, C46H11.10, smut-1, cest-31,
srw-85, ooc-3, C17E7.4, eif-2Bdelta, amt-4, H14N18.2, zfr-1, F37C12.14, math-30, snb-7, rfk-1, bus-2, F36G3.2, F27D9.4, Y24D9B.1, nspd-6, K12D12.5, act-1, F40G9.12, let-756, W03D8.3, ttx-7, efr-3, ztf-26, Y94H6A.3,
W02H5.5, flp-18, nprt-1, sec-16A.2, R08D7.4, B0205.1, flp-17, M01H9.2, F26F2.1, linc-4, T28F4.6, C47E12.10, F30F8.10, T28D6.4, bath-24, F26F4.6, nduv-2, Y6G8.15, glt-6, R02F2.7, ctl-1, C49C3.20, smz-2, grl-7, C09E7.10,
W09H1.1, B0280.7, lin-35, snr-7, coq-5, ddx-23, B0034.7, gex-4, F58D5.2, F13H10.8, his-31, EGAP1.1, T27A3.8, srw-32, R12A1.3, K10C2.7, ajm-1, F47B10.4, F07B7.13, ins-2, B0432.9, F38A1.6, F53C3.1, atrn-1, K08B4.7,
Y116A8C.20, sra-39, srr-2, mff-1, F42G4.2, spe-6, clp-8, F46F2.4, nssp-2, C53A5.11, mrps-11, C15H9.5, wdr-31, C50A2.7, ttbk-2.2, duo-1, hars-1, C17H12.10, set-30, ZC168.2, cec-10, set-23, T11G6.5, nhr-263, fbxa-71,
acr-24, srh-42, T07H6.4, mek-2, C08G9.1, Y51F10.4, col-173, arr-1, tiar-2, ppt-1, R12C12.8, math-35, grl-5, clc-23, C01A2.4, str-265, arrd-4, bre-3, srlf-10, W03A5.4, C16B8.3, Y32G9A.5, R09F10.8, B0491.6, col-12,
B0280.2, K08D10.13, cul-3, W03C9.6, gtnt-5, scl-13, F10D2.8, C46E10.9, R107.2, K06B9.4, asp-12, ilcr-2, W05E10.2, C07H6.2, Y55H10A.2, taf-11.3, R02C2.1, ceh-44, F11G11.13, taf-12, sre-1, cutl-4, Y7A5A.6, mcm-10, lec-12,
F27C1.3, gcy-23, C25G4.3, nlp-14, asp-17, ceh-88, C10F3.7, C50F7.5, C18E9.8, Y53C12A.11, C16A3.2, nhr-44, R10E4.3, asp-16, srw-22, T11F9.13, E02H9.3, rif-1.2, K08E3.2, mnk-1, Y75B8A.18, srp-1, Y39A1A.24, rsa-1, nhr-157,
his-71, Y47G6A.7, F37C4.7, col-155, T24D5.3, F01F1.2, R11F4.2, sru-28, twk-42, F56D6.11, str-245, vha-16, Y102A11A.2, snx-27, C25A8.5, elmd-1, cdr-4, C05D12.5, gcsh-1, F20D6.5, F17E9.4, rpl-39, F49D11.3, cht-5, nhl-1,
F53E4.1, gly-14, dbd-10, srg-69, T13B5.9, K09F5.1, sel-11, F23H12.7, srw-120, snu-23, mltn-2, srz-85, sri-47, F07H5.10, meg-4, tmem-39, sri-27, T28D9.4, Y81G3A.6, srsx-9, txbp-3, srw-2, cpg-22, gcn-1, C12D8.21,
R07B7.6, sru-40, him-19, T24E12.11, ruvb-1, crb-1, cox-6A, nspf-3, C37C3.2, dmsr-3, H41C03.1, sra-38, elpc-3, adr-1, clec-160, W02B3.3, ZK185.4, K09H11.10, F54D5.23, ZK593.9, srh-57, Y71G12B.2, K10G4.16, F28H6.4, ceh-100,
F35F10.10, ptp-1, unc-115, T12A7.2, fis-1, srd-3, cka-1, bigr-1, nhr-47, tsp-10, fbxl-2, npp-3, clpr-4, irg-6, melo-2, eat-17, tyr-2, hlh-3, F47F6.4, parn-2, F14H12.17, pdha-1, dnj-22, set-18, ptr-2,
F57F4.2, Y51A2B.16, mrpl-9, fbxc-19, F38C2.7, ubr-1, ZK180.8, ZC581.3, ZK185.3, T20F10.5, W04G3.13, F19F10.11, F36A4.11, T28A11.18, str-257, dmsr-12, Y45F10C.1, cpr-5, C54F6.3, tnsl-1, F30A10.13, F07G6.8, srw-61, oef-1, zmp-1,
F58B3.4, dpf-7, F36A2.9, F52C6.14, Y102A11A.1, W06G6.9, F59A6.3, C25F9.14, lim-4, bli-4, pks-1, wht-4, 21ur-11429, dpy-22, hda-11, mdt-18, ttc-5, rpn-5, M106.8, F13H8.1, ocr-3, pho-1, T09B4.3, F56F4.8, hot-3
